Curated Gene Ontology annotations of one organism
Evidence codes: ISS sequence or structural similarity

protein serine kinase activity (molecular function, GO:0106310)
- HOG1 (Mitogen-activated protein kinase HOG1): enables, ISS

Organism: Hortaea werneckii
